Organism: Gallus gallus
Source: Gene Ontology annotations
Aspect: biological process
Evidence codes: IEA electronic annotation

Genes annotated directly: involved in, IEA (5):
DNAJA1, GAPVD1, SCFD1, SNX12, SNX3

Further genes annotated to more specific terms (186):
ABCC8, RAPGEF3, NR1D1, B3GAT3, BAG3, INHBB, TPR, SERGEF, RANGAP1, MLXIPL, CLOCK, FUT11, YWHAE, CPLX1, GPRC6A, UBE2G2, C2CD2L, SH3TC2, G6PC2, XPO4, PTPN23, CACNG4, DNM1L, KCNJ11, PTPN14,
SIRT4, IPO5, CEP131, PRKD1, HNF4A, TARDBP, A0A8V0X7R9, TGFBR2, ANKRD1, TRIM28, FGB, EDEM1, ADCY8, A0A8V0XY91, NEUROD1, FAM3D, ERLEC1, P3H1, RBM22, ATP2C1, FRMD4A, RAB11FIP3, ECT2, LYPLAL1, CDH1,
RHBDF2, EP300, TCF7L2, GNAZ, SYTL4, TENM1, UFM1, FAM76B, CACNA2D1, STXBP4, RXRA, MLLT6, YOD1, RBP4, ZC3H12A, SFN, DOC2B, MYH10, CAPN10, LOC107051846, ADAM9, OAZ1, GPER1, PLK3, GAS6,
LYPLA1, OAZ2, PRR5L, PDCD10, PICK1, CSK, A0A8V0ZSH6, VAMP4, TMED10, CNST, ABCG1, CD36, TM7SF3, DRD4, ZPR1, FGG, CCN3, C1QTNF3, IGF1, ERP29, TRPM5, YWHAB, PCM1, EDEM2, NOS2,
TGFB2, TMEM181, GCK, WLS, SLC2A2, ZFAND1, HTR1F, ACSL3, MTNR1B, ISL1, RAN, LRRC8A, KRT40, EFNA5, CEP290, GOLPH3L, TMEM97, PPID, KIF20B, ADRA2A, PARK7, AACS, FOXO1, CD200, ADCY5,
UBR5, BRSK1, GIP, PPM1F, JUP, DERL3, ATP13A2, PIK3R2, HYAL2, PIK3R1, ZIC1, UBE2J1, SSTR5, KCNK16, RAC1, A0A8V0ZHM1, PTPN22, FERMT1, BARD1, PRPF4B, MCU, RHBDF1, TGFB3, IL6, KLF7,
CD2AP, UBAC2, ARF6, RAB23, TGFB1, CHP1, PGRMC1, A0A8V0YJ50, PTPN1, DNAJC1, CHGA, HCLS1, PKDCCA, FUT10, RAB11FIP1, CAMK1, NR1H3, GCG, RSAD2, TLR4, RAB7L1, MDFIC, HDAC3, RIPOR1, SYT7,
HADH, UHMK1, RFX6, DRD2, RACK1, SRRM3, SYT4, INFG, REST, VPS35, DCTN1

GO term: regulation of protein transport
Any process that modulates the frequency, rate or extent of the directed movement of a protein into, out of or within a cell, or between cells, by means of some agent such as a transporter or pore.
Identifier: GO:0051223
Parent terms: is a regulation of transport; is a regulation of establishment of protein localization
Regulates: regulates protein transport
Child terms with annotated genes: regulation of intracellular protein transport (60); regulation of Golgi to plasma membrane protein transport (9); regulation of protein secretion (104); positive regulation of protein transport (109); negative regulation of protein transport (53); regulation of exocytic insertion of neurotransmitter receptor to postsynaptic membrane (1); regulation of lipoprotein transport (3); regulation of retrograde protein transport, ER to cytosol (8)
